# MEF2B (myocyte enhancer factor 2B)

Organism: Homo sapiens
Source: ChEA3 tissue library, adipose
Content: genes co-expressed with the factor in samples of this tissue

Co-expressed genes (300):
LINC03040 PLCH1 PEBP4 PCDHA2 LHX8 ZSCAN1 S100A5 MAB21L2 PCDHB2 RBM46 AP000344.4 DLX1 KCNK12 NLRP2 CNTN5 SULT1E1 GPR62 AMH PPIF MOGAT2 PI15 PCDHA12 CDHR1 PCDHGB6 SLC2A12
NEUROG3 MSX2 FABP3 COL4A5 CLPTM1 CASQ2 PCDHGB1 PRRT4 IDH2 DLX2 CMBL C4B GPR37 EDNRA NXPH4 CACNA2D4 PIGQP1 MID1IP1 MAGED2 APOE SIX1 ARMC12 COL27A1 FRMD7 SLC4A11
LRIT2 GEMIN8P4 PLEKHH1 ERG28 GABRR2 TP53INP2 TRIM67 PRR18 SLC4A2 WLS ECEL1P2 WFIKKN2 OBSL1 FDPS KLRG2 IVD FRZB PAPLN POU3F1 UCP1 DHCR24 COL11A1 PRSS35 ABCG1 SREBF2
ABCB8 CCND3 TGFB2 C19orf81 ALDH1L1 DYRK1B CCDC190 ENTPD2 ATP6AP1 IGF2 FADS2 LCNL1 BMP1 ACHE IGFBP2 SLC33A2 SLC2A5 MST1P2 PNPLA3 EXTL3 CALY OCA2 FABP7 DHCR7 ARHGAP23
CYP21A1P OGDHL RGS9BP SREBF1 CLDN15 FDFT1 KIAA1755 SLC1A5 IGSF9B ADAMTS13 RP11-434D2.9 EPHA7 PRUNE2 EMC10 TMPRSS5 AMN MAB21L1 RP1-34B20.4 FLRT3 KLF5 HMGA1P3 INHA SC5D RP11-359E7.3 SLC25A42
PIK3R2 XXBAC-BPG248L24.12 TRIM9 AC020915.2 LSS NKAIN4 C4A RTL8B SPATA45 PLXNB2 UBTD1 PGRMC1 PKIB SLC22A17 RP13-395E19.2 ATG9B SQLE NID2 TMEM198 TTC29 COL21A1 AC016629.7 ARHGEF16 SLC9A3 TUBB2B
DAG1 GLIS1 PSKH1 GNAS APEX2 APMAP SLCO4C1 MMP23A SLITRK6 SLC20A2 NDST4 ZFTA CLCN4 SAMD10 FAM171A2 GS1-393G12.13 PCDHA11 P3H2 SYNDIG1 ENDOD1 LCN12 MAGEL2 CD82 LLGL1 AC018755.16
AC255093.1 PAK5 B4GAT1 FZD2 SALL1 JPH3 G6PD EFS TM7SF2 APOC1 SERINC2 FASN DKK2 RPS15AP36 FHL2 PLTP ALDH4A1 AACS ABCA7 PPARGC1A ASIC3 QPRT OBSCN-AS1 POMT2 MAGED4
RHBDL1 CTD-2554C21.1 GDF5 PACSIN3 SNRPN CHST2 NR2F2 BUD13P1 MAGED1 SLC44A5 CHPF CASKIN1 BRICD5 FANCE CH507-236L23.2 CH507-338C24.2 SHISA4 CACNA1H PPM1H RP11-96J19.4 BHLHA9 CLCN1 CTD-2008P7.6 FIBIN EVI5L
GAL3ST3 FOXD4L1 ACAD10 SLC22A1 PSD2 CENPVL3 CACNA1I RP13-608F4.5 CDO1 TTYH3 PTGDS CATSPERQ DNAJC30 GSDMC MAGED4B RAD51AP2 NSMF ADGRB2 RTN4RL1 APLP1 ZGLP1 LDLRAP1 RP11-927P21.9 PFN2 AC234582.1
NFS1 SLC38A12 TRIM62 GPC1 MMUT PEBP1 PCDHA1 MAGEB2 TPRA1 SLC7A10 TTC23L COL9A3 CTXN1 GPR137 GDE1 MPRIPP1 PIGT AMBN CFAP119 HGFAC PC ACSS2 DBI RP11-712B9.5 ADCY5
PIGS KLHL38 ROGDI BBLN YIPF3 DKK3 FAM234A KB-226F1.5 SCAMP3 SIGMAR1 PTMS BPI MTSS2 ANKRD13B ZNF385B NAT2 B4GALNT4 PLA2R1 DNAH10OS FGFRL1 HIPK4 ATP13A1 ACTN1 LPIN1 ZNF512B
